# regulation of activation-induced cell death of T cells

Organism: Rattus norvegicus
Source: Gene Ontology annotations
Aspect: biological process
Evidence codes: ISO sequence orthology; ISS sequence or structural similarity

Any process that modulates the occurrence or rate of activation-induced cell death of T cells.

Genes annotated directly (1):
- Ripk3 (receptor-interacting serine-threonine kinase 3): involved in, ISS; ISO

Further genes annotated to more specific terms (6):
- Tgfb2 (transforming growth factor, beta 2)
- Tnfrsf4 (TNF receptor superfamily member 4)
- Tsc22d3 (TSC22 domain family, member 3)
- Fadd (Fas associated via death domain)
- Cd47 (Cd47 molecule)
- Gpam (glycerol-3-phosphate acyltransferase, mitochondrial)

Identifier: GO:0070235
Synonyms: regulation of activation-induced cell death of T lymphocytes; regulation of activation-induced cell death of T-cells; regulation of activation-induced cell death of T-lymphocytes
Parent terms: is a regulation of immune system process; is a regulation of T cell apoptotic process
Regulates: regulates activation-induced cell death of T cells
Child terms with annotated genes: negative regulation of activation-induced cell death of T cells (4); positive regulation of activation-induced cell death of T cells (2)
